# rectum adenocarcinoma

Organism: Saccharomyces cerevisiae S288C
Source: Alliance of Genome Resources disease annotations
Evidence codes: IEA electronic annotation

A rectum cancer that derives from epithelial cells of glandular origin.

Associated genes (4):
- EFT2 (elongation factor 2): marker via orthology, IEA based on EEF2 (Hsa)
- MUP1 (Mup1p): marker via orthology, IEA based on SLC7A5 (Hsa)
- EFT1 (elongation factor 2): marker via orthology, IEA based on EEF2 (Hsa)
- CYC8 (transcription regulator CYC8): marker via orthology, IEA based on KDM6A (Hsa)

Identifier: DOID:1996
Synonyms: rectal adenocarcinoma
Parent terms: is a colorectal adenocarcinoma; is a large intestine adenocarcinoma; is a Rectum Carcinoma
